LacR iModulon
Staphylococcus aureus USA300, iModulonDB, dataset staph_precise165

Regulator: LacR
Function: Carbon Metabolism
Category: regulatory
Overlap with the known regulon: precision 71%, recall 100%
Method: independent component analysis of an RNA expression compendium
Expression variance explained: 2.03%

Member genes:
- lacG (USA300HOU_RS11865): 6-phospho-beta-galactosidase [Carbohydrate transport and metabolism]
- lacE (USA300HOU_RS11870): PTS lactose EIICB component [Carbohydrate transport and metabolism]
- lacF (USA300HOU_RS11875): lactose-specific phosphotransferase enzyme IIA component [Carbohydrate transport and metabolism]
- lacD (USA300HOU_RS11880): tagatose 1,6-diphosphate aldolase [Carbohydrate transport and metabolism]
- lacC (USA300HOU_RS11885): tagatose-6-phosphate kinase [Carbohydrate transport and metabolism]
- USA300HOU_RS15915
- USA300HOU_RS15920
